GO term: keratinocyte differentiation
Species: Mus musculus
Database: Gene Ontology annotations
Description: The process in which a relatively unspecialized cell acquires specialized features of a keratinocyte.
Identifier: GO:0030216
Synonyms: keratinocyte cell differentiation
Parent terms: is a epidermal cell differentiation; part of skin development
Child terms with annotated genes: keratinocyte development (19); keratinization (42)
Aspect: biological process
Evidence codes: IBA biological aspect of ancestor; IDA direct assay; IEA electronic annotation; IGI genetic interaction; IMP mutant phenotype; ISO sequence orthology; ISS sequence or structural similarity; NAS non-traceable author statement; TAS traceable author statement

Genes annotated directly (51):
- Abca12 (ATP-binding cassette, sub-family A member 12): acts upstream of or within, IMP (results in acquisition of features of keratinocyte) PMID:18802465
- Acer1 (alkaline ceramidase 1): involved in, IEA
- Casp3 (caspase 3): acts upstream of or within, IMP (occurs in embryo; results in acquisition of features of keratinocyte) PMID:15068794 | involved in, IBA
- Cdkn1a (cyclin dependent kinase inhibitor 1A): acts upstream of or within, IGI with Cdkn2a PMID:11551927
- Cdkn2a (cyclin dependent kinase inhibitor 2A): acts upstream of or within, IGI with Cdkn1a PMID:11551927
- Clic4 (chloride intracellular channel 4): involved in, IMP PMID:17636002; IEA; ISO
- Dsg4 (desmoglein 4): acts upstream of or within, IMP PMID:12705872
- Foxn1 (forkhead box N1): acts upstream of or within, IDA PMID:11841548 | involved in, ISO; IEA
- Il17a (interleukin 17A): involved in, IDA PMID:31164412
- Intu (inturned planar cell polarity protein): acts upstream of or within, IMP (occurs in hair follicle) PMID:22935613
- Irf6 (interferon regulatory factor 6): acts upstream of or within, IMP (part of epidermis development) PMID:17041601; IMP (occurs in skin; results in acquisition of features of keratinocyte) PMID:17041601; IMP (occurs in skin; results in acquisition of features of keratinocyte) PMID:17041603
- Krt10 (keratin 10): involved in, IBA
- Krt14 (keratin 14): involved in, IBA
- Krt16 (keratin 16): involved in, IDA PMID:11029038; IBA
- Lats1 (large tumor suppressor): acts upstream of or within, IGI with Yap1 PMID:18369314; IGI with Sav1 PMID:18369314; IGI with Stk4 PMID:18369314 | involved in, IEA
- Lats2 (large tumor suppressor 2): acts upstream of or within, IGI with Yap1 (results in acquisition of features of keratinocyte) PMID:18369314; IGI with Sav1 (results in acquisition of features of keratinocyte) PMID:18369314; IGI with Stk4 (results in acquisition of features of keratinocyte) PMID:18369314 | involved in, IEA
- Madcam1 (mucosal vascular addressin cell adhesion molecule 1): acts upstream of or within, IMP (occurs in hair follicle) PMID:12230506
- Mafb (MAF bZIP transcription factor B): involved in, IMP (occurs in epidermis) PMID:27208706
- Map2k1 (mitogen-activated protein kinase kinase 1): acts upstream of or within, IMP PMID:11841548
- Nfkbiz (nuclear factor of kappa light polypeptide gene enhancer in B cells inhibitor, zeta): involved in, IMP PMID:26460049
- Notch1 (notch 1): acts upstream of or within, IMP (occurs in embryo; results in acquisition of features of keratinocyte) PMID:15068794
- Pax6 (paired box 6): acts upstream of or within, IMP (occurs in cornea epithelium; results in acquisition of features of keratinocyte) PMID:16080917
- Plec (plectin): involved in, IMP PMID:25447312
- Pnpla1 (patatin-like phospholipase domain containing 1): involved in, IMP PMID:27751867; IMP PMID:28248300
- Pou2f3 (POU domain, class 2, transcription factor 3): acts upstream of or within, IGI with Pou3f1 (occurs in epidermis; results in acquisition of features of keratinocyte) PMID:9242494 | involved in, IEA; ISO
- Pou3f1 (POU domain, class 3, transcription factor 1): acts upstream of or within, IGI with Pou2f3 (occurs in epidermis; results in acquisition of features of keratinocyte) PMID:9242494
- Ppp3ca (protein phosphatase 3, catalytic subunit, alpha isoform): involved in, IMP PMID:19626032
- Ptgs1 (prostaglandin-endoperoxide synthase 1): involved in, NAS PMID:12067981
- Ptgs2 (prostaglandin-endoperoxide synthase 2): involved in, NAS PMID:12067981
- Rbpj (recombination signal binding protein for immunoglobulin kappa J region): acts upstream of or within, IMP (occurs in epidermis spinous layer; results in acquisition of features of keratinocyte) PMID:17079689
- Sav1 (salvador family WW domain containing 1): acts upstream of or within, IGI with Yap1 (results in acquisition of features of keratinocyte) PMID:18369314; IGI with Lats1 (results in acquisition of features of keratinocyte) PMID:18369314; IGI with Lats2 (results in acquisition of features of keratinocyte) PMID:18369314; IGI with Stk4 (results in acquisition of features of keratinocyte) PMID:18369314; 1 more
- Sfn (stratifin): acts upstream of or within, IMP (occurs in epidermis; results in acquisition of features of keratinocyte) PMID:16239341
- Slc39a2 (solute carrier family 39 (zinc transporter), member 2): involved in, IMP PMID:24936057
- Smarca4 (SWI/SNF related, matrix associated, actin dependent regulator of chromatin, subfamily a, member 4): acts upstream of or within, IMP (occurs in epidermis; results in acquisition of features of keratinocyte) PMID:16192310
- Sprr2b (small proline-rich protein 2B): involved in, NAS PMID:8325635
- Sprr2d (small proline-rich protein 2D): involved in, NAS PMID:8325635
- Sprr2e (small proline-rich protein 2E): involved in, NAS PMID:8325635
- Sprr2f (small proline-rich protein 2F): involved in, NAS PMID:8325635
- Sprr2h (small proline-rich protein 2H): involved in, NAS PMID:8325635
- Sprr2i (small proline-rich protein 2I): involved in, NAS PMID:8325635
- Sprr2k (small proline-rich protein 2K): involved in, NAS PMID:8325635
- St14 (suppression of tumorigenicity 14 (colon carcinoma)): involved in, ISS; IBA; IEA; ISO
- Stk4 (serine/threonine kinase 4): acts upstream of or within, IGI with Yap1 (results in acquisition of features of keratinocyte) PMID:18369314; IGI with Lats1 (results in acquisition of features of keratinocyte) PMID:18369314; IGI with Lats2 (results in acquisition of features of keratinocyte) PMID:18369314; IGI with Sav1 (results in acquisition of features of keratinocyte) PMID:18369314; 1 more
- Tgm1 (transglutaminase 1, K polypeptide): involved in, IBA; ISO
- Tgm3 (transglutaminase 3, E polypeptide): involved in, ISS; IBA; IEA
- Trp63 (transformation related protein 63): acts upstream of or within, IDA PMID:14729569
- Tsg101 (tumor susceptibility gene 101): acts upstream of or within, IDA PMID:11943869
- Ubn1 (ubinuclein 1): acts upstream of or within, TAS PMID:10725330
- Ugcg (UDP-glucose ceramide glucosyltransferase): involved in, IMP PMID:23748427
- Wnt5a (WNT family member 5A): involved in, IEA
- Yap1 (yes-associated protein 1): acts upstream of or within, IGI with Lats1 (results in acquisition of features of keratinocyte) PMID:18369314; IGI with Lats2 (results in acquisition of features of keratinocyte) PMID:18369314; IGI with Sav1 (results in acquisition of features of keratinocyte) PMID:18369314; IGI with Stk4 (results in acquisition of features of keratinocyte) PMID:18369314; 1 more

Genes annotated directly: involved in, ISO (13):
- Stfa3 (stefin A3)
- Stfa1 (stefin A1)
- Csta3 (cystatin A family member 3)
- Cstdc6 (cystatin domain containing 6)
- Csta2 (cystatin A family member 2)
- Stfa2 (stefin A2)
- Sprr1b (small proline-rich protein 1B)
- Stfa2l1 (stefin A2 like 1)
- Loricrin (loricrin cornified envelope precursor protein)
- Cstdc4 (cystatin domain containing 4)
- Csta1 (cystatin A1)
- Sprr1a (small proline-rich protein 1A)
- Cstdc5 (cystatin domain containing 5)

Genes annotated directly: involved in, IEA; ISO (8):
Epha2, Txnip, Anxa1, Dsp, Ivl, Wnt16, Evpl, Cers3

Genes annotated directly: involved in, ISS; IEA; ISO (6):
Asah1, Bcr, Grhl2, Med1, Opn3, Scel

Further genes annotated to more specific terms (49):
Dnase1l2, Krt80, Ift74, Krt7, Krt77, Gm5478, Krt76, Cyp26b1, Fosl2, Krt90, Krt87, Krt6a, Il1a, Bcl11b, Kdf1, Krt79, Krt75, Krt83, Krt71, Exph5, Krt72, Krt86, Krtap6-3, Krt81, Palld,
Krt73, Krt2, Psap, Ift27, Cdsn, Krt84, Krt5, Casp14, Krt78, Flnb, Tfap2c, Krt4, Krtap6-5, Krt85, Krt82, Krt1, Tmem79, Tfap2a, Ift22, Krt6b, Krt17, Sharpin, Gprc5d, Cdh3
